Recessive dystrophic epidermolysis bullosa inversa
Homo sapiens, Orphanet rare diseases and associated genes

A rare subtype of dystrophic epidermolysis bullosa (DEB) characterized by blisters and erosions which from adolescence or early adulthood are primarily confined to flexural skin sites.

Identifier: ORPHA:79409
Parent terms: is a Dystrophic epidermolysis bullosa

Associated genes (1):
- COL7A1 (collagen type VII alpha 1 chain): disease-causing germline mutation(s) (loss of function)
